Organism: Mus musculus
Source: Enrichr library MGI Mammalian Phenotype Level 4 2024
Set type: genes associated with a phenotype
Resource: http://www.informatics.jax.org/

Genes (12):
Spry2, Gfra1, Erbb3, Tlx2, Ret, Phox2b, Kif26a, Edn3, Nup35, Gdnf, Sox10, Psap

Gene list: Abnormal Enteric Ganglia Morphology MP:0001045
